delayed axon extension
Mus musculus, Mouse Genome Informatics, Mammalian Phenotype annotations of single-gene genotypes

an increased amount of time required for an axon to extend from a neuron cell body and find the target

Identifier: MP:0002946
Synonyms: delayed axon outgrowth
Parent terms: is a abnormal axon extension

Genes whose perturbation gives this phenotype (8):
- Arfgef1 (ARF guanine nucleotide exchange factor 1): Arfgef1<Gt(CSH465)Byg>/Arfgef1<Gt(CSH465)Byg> PMID:28414797
- Cdk14 (cyclin dependent kinase 14): Cdk14<tm1Dsp>/Cdk14<tm1Dsp> PMID:37907898
- Ephb2 (Eph receptor B2): Ephb2<tm1Paw>/Ephb2<tm1Paw> PMID:10839360; Ephb2<tm2Paw>/Ephb2<tm2Paw> PMID:10839360
- Litchi (long non-coding RNA in Chat intron): Litchi<em1Jnch>/Litchi<em1Jnch> PMID:38433925
- Nrn1 (neuritin 1): Nrn1<tm1.2Ndiv>/Nrn1<tm1.2Ndiv> PMID:22190461
- Stmn2 (stathmin-like 2): Stmn2<em1Jmi>/Stmn2<em1Jmi> PMID:35767949
- Syn3 (synapsin III): Syn3<tm1Pggd>/Syn3<tm1Pggd> PMID:12040043
- Zfyve26 (zinc finger, FYVE domain containing 26): Zfyve26<tm1.1Cahb>/Zfyve26<tm1.1Cahb> PMID:24367272
